ribonucleoprotein complex biogenesis
Homo sapiens, Gene Ontology annotations

A cellular process that results in the biosynthesis of constituent macromolecules, assembly, and arrangement of constituent parts of a complex containing RNA and proteins. Includes the biosynthesis of the constituent RNA and protein molecules, and those macromolecular modifications that are involved in synthesis or assembly of the ribonucleoprotein complex.

Identifier: GO:0022613
Synonyms: ribonucleoprotein complex biogenesis and assembly; RNA-protein complex biogenesis
Parent terms: is a cellular component biogenesis
Child terms with annotated genes: protein-RNA complex assembly (284); ribosome biogenesis (291); ribosomal large subunit biogenesis (82); ribosomal small subunit biogenesis (111)
Aspect: biological process
Further genes annotated only to more specific terms: 512
Evidence codes: IC inferred by curator; IEA electronic annotation

Genes annotated directly (2):
- NAF1 (nuclear assembly factor 1 ribonucleoprotein): involved in, IEA
- TGS1 (trimethylguanosine synthase 1): involved in, IC PMID:16687569
